Organism: Homo sapiens
Source: miEAA, NPInter mature

microRNAs (1):
- hsa-miR-186-3p

microRNA set: RAI2
